# plasma membrane part

Organism: Homo sapiens
Source: Harmonizome dataset COMPARTMENTS Text-mining Protein Localization Evidence Scores
Set type: cellular component
Association: protein-cellular component associations from automated text-mining of biomedical literature
Measurement: association by text-mining

Any constituent part of the plasma membrane, the membrane surrounding a cell that separates the cell from its external environment. It consists of a phospholipid bilayer and associated proteins. (Gene Ontology, GO_0044459)

Genes (1643):
CAV1, CD4, CD86, NOTCH1, HLA-B, CAV3, CD80, CDH1, CD40, DMD, PSEN1, DAG1, NCSTN, BMPR2, FN1, CD59, CTNNB1, DECR1, SUCLG2, CIITA, APH1A, ALPP, ALPG, ALPL, PSENEN,
LCT, TRAC, ICAM1, KCNJ11, ANPEP, SEBOX, SRC, ITGA4, CAV2, BMP4, AKT1, BACE1, CD79A, APP, DNAH8, NOX1, BMPR1A, ABCC8, CASP8, BMP2, C5AR1, NOS3, INS, NOX4, TGFB1,
ITGAM, SI, FADD, SGCA, ADCY2, CD5, CACNA1S, AQP2, CD44, SGCD, IL2, CAVIN1, RAC1, GNAQ, RAC3, CD55, ITGA2, LCK, VCAM1, AQP4, NOG, CDH2, HLA-DRB1, LAP3, CD19,
SGCG, TNF, PRF1, BMPR1B, CYBA, CTNND1, MADCAM1, HLA-A, BMP7, ITGA5, TNFSF10, JUP, CD69, PTH, NOX5, ITGA6, ALB, CD83, KCNJ8, UTRN, DPP4, KLRA1P, RGS4, CSF2, CDC42,
QDPR, PSEN2, TREH, GRB2, BCR, SGCB, CD276, INSR, CALM1, CALM2, CALM3, CD40LG, SELL, RYR1, B2M, ITGAE, CR1, HLA-DMA, THY1, IL4, MGAM, RAC2, FYN, CD79B, PIGA,
FASLG, LAMA2, ITGAL, FOXP3, CCR7, DYSF, JAG1, RGS2, IL1B, CDH5, RFX5, RHO, EGFR, SYK, CFTR, KLRK1, SLC2A2, NOTCH4, HBG2, CD1D, CD3G, TF, CFP, CYBB, CD247,
CTLA4, MME, TLR4, GNB3, CD46, SMAD5, EZR, NOX3, RFXAP, RAG2, BMP6, LRP2, TJP1, SCARB1, VCL, HLA-E, IL6, SPP1, DLL1, VEGFA, SSPN, IGF1, CDSN, TFRC, KNG1,
GNG8, VAV1, GGT1, NHERF1, SMAD4, CATSPER1, LAMB2, NOTCH2, SLC34A1, KCNJ12, CD58, CASQ2, HRAS, IL2RA, CD9, ACE, BACE2, CD34, LCP2, DUOX1, NOTCH2NLA, FTH1, CASQ1, FTL, CD151,
ADAM10, HLA-C, JUN, GJA1, TLR2, PLEK, AKAP13, HM13, STX3, MEP1B, ACVR1, NOTCH3, JPH2, LYN, RGS3, CD38, MEP1A, CD48, DNM2, LY75, CD81, AQP1, AVP, AQP5, NCAM1,
CD47, C3, CASP3, PDZK1, FLOT2, TGFBR1, RAG1, SGCE, MARCHF1, ID1, MMP9, AQP3, ERBB2, TRDN, CFLAR, C9, SLC9A3, PTPN3, MMP2, CD3D, GUCY2C, FLOT1, ARF6, RFXANK, RFX1,
ITGAV, OCLN, DUOX2, APOE, ARHGEF1, CD22, ITGA3, APBB1, SMAD9, RGS16, CD36, MYD88, NOXO1, ITGB3, HAS1, SLC51A, CXCL12, PXN, DLL4, SNTB1, SIRPA, SMAD2, GSTA3, CHRD, NOXA1,
FGF23, EDA, GSTA4, FGF2, GSTA2, NT5E, NPR1, STAT1, ITGB1, ZHX2, GSTA1, RGS14, NCF1, AIF1, ERBB4, PTPN11, SNTA1, CD1C, SELE, ADAM17, CCL2, CASP10, HLA-DPB1, KLRD1, SLC6A7,
SMAD6, PLCG1, TP53, CCND1, CD68, TNFRSF1A, SOD2, SLC10A2, MICA, PLA2G1B, CXCL9, ACVR2A, TGFBR2, DTNB, CD82, LILRP1, ABCB1, IL10, ABCC9, CNTNAP1, ADRB2, STAT3, RGS8, LYZ, LDLR,
ITGA2B, SLC34A2, LAMP1, SLC51B, STX4, PDC, KLRC1, CAPN3, AQP7, PTGS2, CTNNA1, ARRB1, CBL, PTEN, GDF9, MBP, CRY1, ACHE, C6, CFH, RBPJ, NCF2, TAPBP, CAT, NCF1C,
IL7, IDE, ANK1, SCARB2, TLR9, RGS5, SLC20A2, IFNA1, THBS1, SLC3A1, SELP, ACP3, RGS12, TRADD, ITGB2, DCT, CDR1, CD207, SLC22A8, HEY1, GNAS, AP1M2, LILRB1, RGS1, ID3,
CD63, C5, GNB5, HES5, GZMB, SLC5A1, FLT3, GRK2, NHERF2, RAB8A, RIC8A, HLA-G, CCL25, PTPRC, BMP15, MBTPS1, RGS7, BTK, CCR2, CXCL8, GNA11, LTF, PIGR, RGS6, SGCZ,
CD27, ALPI, BIN1, ATP11A, CBLIF, MSN, CD1B, LAG3, IRS1, NCR1, MCF2, GDF5, ICAM2, SNTB2, HGF, ACVRL1, RAP2B, SMAD7, ANK3, ITGB4, NPC1L1, CD6, TNC, C4A, EDN1,
NGF, EEA1, CSN1S1, TMPRSS15, HNF4A, LPO, CNTN2, ANXA2, SLC46A1, TG, APC, KLRB1, SLC6A19, RAB1B, BCL2L1, VWF, SLC26A4, ATP12A, ATP4A, KDR, DUOXA2, ABCC2, MET, SAR1A, CUBN,
LAT, ARHGEF12, CD74, RGS19, IL1A, AFDN, MARCHF7, EPS15, PTPN12, DHDH, SLC34A3, DPEP1, SLC15A1, ARF3, C8B, JPH1, CTNND2, MOG, FST, C7, DLK1, MUC1, ESR1, CD2, CD72,
SHH, C2, CTNNA3, MRC1, PTPRD, PLCB2, CXCL10, NPPA, PAK1, ZBTB7B, MAPK8, RDX, BSG, CCR5, CCL3, EDNRA, CD8A, AMPH, TSPO, NGFR, CD8B, CCK, FOS, CAVIN2, AP2M1,
MSX2, IL6R, REN, CD209, GNA15, CD163, GPSM1, BMP5, ESAM, GNAI2, FCGR2B, NECTIN1, RASA1, MPO, PLVAP, GNGT1, MYO1G, SLC11A2, CSK, ARVCF, PLAU, PTHLH, MTHFR, RIPK1, HFE,
PRNP, LGALS3, RACK1, JAK2, PIK3CG, SMAD3, CALCA, ADORA1, CATSPER2, SLC1A5, MAPK3, RAB11A, CARD17P, ITGA1, SLC36A1, OSTC, FCGR1A, PTCRA, DIABLO, MAPK14, APLP1, TNFSF13B, C1R, CD200, PDGFB,
MAG, IL1R1, RAPGEF1, PDCL, FER, IQGAP1, LGALS4, SNAP23, RUNX2, LRPAP1, PTK2, ICAM3, CDKN2A, FGF1, AGTR1, SYPL2, GNGT2, COL17A1, IL5, SLC2A5, GZMA, USH2A, CALR, IL7R, JAK3,
ITGA7, ITK, GPR176, FKTN, F2R, TCF3, ANK2, RGS11, F3, PLD2, CLU, FOXN1, JAG2, NT5C, LGI1, HBA1, FYB1, MSX1, CX3CR1, ENPEP, SLC47A1, PKD1, NSF, HBA2, IL3,
ADCY6, SLC8A1, CD7, TNMD, CNMD, CCL21, IGF1R, MFGE8, GP2, FABP6, SLCO4A1, MAP3K20, KCNMA1, ZXDC, PROM1, AVPR2, IRF1, APLP2, NFASC, ACTG1, STX2, AQP6, SLC60A2, GRIA1, CRP,
MYOF, CTSD, FLT1, SLC26A3, SLCO1C1, TAP1, TAC1, FOLR2, HCK, C1S, AQP8, MTOR, SLC22A6, CRK, BMP3, FOLR1, LEP, SOCS1, ARHGEF25, SLC26A6, CTSB, DUOXA1, FCER1G, IDO1, GPR148,
SMO, CDR2, KRT38, GCG, IGHV3-30, ACVR1B, MAML1, PALS1, PLAA, MGAT4C, ANXA5, TMED10, COL7A1, NCLN, GANAB, BAX, XIAP, MMP14, FCGRT, HEY2, TRAF6, TGFB2, ST8SIA2, GFAP, PACS1,
TGFB3, SERPINE1, STX11, SDC1, DNTT, ERAP1, VAMP3, ARHGAP1, SLC2A1, CYBRD1, ACVR2B, TYROBP, GDF2, PTPA, CASP9, RGS20, PKP4, MIP, CD24, AATF, ITGB7, CXCR3, PAX5, RGS10, SMPD1,
SOS1, ARRB2, STXBP2, ILK, CHRM2, VDR, PKN1, CILK1, PPBP, CFHR2, FURIN, DAB2, IL15, GAST, SERPINC1, CA2, MICB, ABCC4, KRAS, PSMC6, PRKN, CFB, FNDC1, ITGB6, RGS18,
VAMP8, CR2, CA4, CRB1, ID2, DSP, ARG1, RIC8B, ABCC3, GLB1, CTSS, MYOD1, CCL5, KCNA5, WAS, PHEX, PKD2, ACTB, SNTG1, NFAT5, ALCAM, CFHR1, BCHE, SLC6A4, CNTNAP2,
CCL19, RAP1A, TSPAN1, LILRB2, SPPL2A, CLDN1, HSPA4, SNAP91, L1CAM, GNG2, RRAS, ARHGDIA, NOS2, SPPL3, ERBB3, CTSA, FCER2, ZXDA, TRPC1, STAT6, HMOX1, S1PR1, TRPV6, CANX, NFKBIA,
F2, B3GAT1, GJB6, CD37, LYVE1, IRAK4, CDC42SE1, RHCG, RGS17, RUNX3, MERTK, PRDM1, MBL2, SCP2, ENGASE, EPCAM, MMEL1, CCN2, LILRA6, AQP9, CATSPER4, GPSM3, MGAT5, CDH6, CXCR2,
MMP1, CRB2, IGBP1, ADAM9, FOLH1, TCF12, TNFRSF10B, MYO1A, MARCKS, HSP90AA1, AXIN1, GGT6, ERVW-1, ITM2B, CRNN, GJB1, STXBP3, PMEL, LTA, BCL2L11, SST, POMGNT1, GPX1, TNS1, MAL,
UNC119, GLI1, NPS, PI3, IFNG, INPP5D, GGT7, GGT5, GGTLC1, RHBG, PLCB1, RAB27A, S100A9, BGLAP, FKBP1A, CXCR5, CRTAM, HEYL, CDH13, ZNF354B, CXCL1, ICAM5, TLR3, GRIA4, CAVIN3,
FKRP, JAK1, S100G, CATSPER3, ITGB8, MYO5B, PRKD1, EGR1, ATP2A1, PPARG, TPO, NRAS, ANKRA2, MTM1, KCNN4, APBA1, BMP1, SMURF1, HBEGF, MYLK, SPPL2B, S1PR2, CTDNEP1, HSPA8, KIR2DL1,
RYR3, HLA-F, HCG4P11, XPNPEP3, CTNNA2, KCNJ3, SYP, GNAZ, PLG, ENG, CSF1R, NEO1, HLA-DQB3, CDH11, TMC6, PDGFRB, STX1A, CFI, NUMB, PCNA, PARP1, HAMP, FSCN1, PAX2, IL17A,
ABCA1, PNLIP, GSK3B, CREB1, KLRC2, CLDN7, GPX4, GANC, RASD1, IBSP, ADAM2, KCNA2, DYTN, PLS1, SNTG2, KCNJ4, ITGAD, AIRE, RRAS2, PRX, CCDC88A, APOA1, SDC2, GPX5, C8A,
ACKR5, IRF4, CADM1, SLC4A5, SLC4A1, ELANE, AICDA, ABCC1, CDKN1A, FAF1, TRPC3, STOM, PIK3CB, KCNA1, MAPK1, ARF1, SCNN1A, PCLAF, CCL13, P2RX7, TNFRSF10A, UBQLN1, PIK3CD, HLA-DRB5, NCF4,
CD200R1, AP2B1, ABCG8, PDIA3, DPEP3, SOX9, ATP2B1, FPR1, FGFR1, DPEP2, VIP, CCR3, RBSN, GATA3, IL13, LAMP2, SMAD1, TRPV5, GAP43, PTAFR, HLA-DRB4, SKAP1, GP6, PACSIN2, SAG,
DLG1, KCNJ2, DOCK8, GAA, GGT2P, SLC26A2, SPN, FLNC, COX5A, TK1, KCNJ10, MASP1, PARD6A, BIRC5, XPNPEP2, GOT2, C3AR1, NRG1, FUT2, CXCR4, MAL2, CMA1, MMP25, TLR7, GOLPH3,
TFPI, SLMAP, GAPDH, FZD2, GSN, LAMA4, RASD2, WNT3A, MGP, PDE5A, SLC5A11, AGER, ABCG5, NELFCD, TRIP10, PGR, BMX, DNM1, IFNB1, CS, SCN3A, MNX1, PROCR, ZMYND11, AOC3,
ICAM4, C5AR2, SLC10A1, KAT5, EHD2, SCN8A, CASR, GNA13, SGK1, MAPT, PLD1, SPIB, SRI, CD28, HSP90B1, ACAN, TNFRSF13C, GJB2, MUC2, KCNQ1, SLC28A1, IL1RAP, MMP13, PTPN6, SLC5A4,
CLDN5, TMTC1, AP1M1, BCL2, HLA-DQA2, RGCC, C1QTNF5, IRF6, SDF4, SCN4A, ATP2B2, CEACAM1, SDC4, GNAT2, RPSA, APEH, SLC12A1, NGB, CD320, CNR1, MYBPC1, KITLG, ANGPT1, UMOD, VAV3,
IGHV5-51, TAL1, SP7, CALB1, HLA-DQA1, STX6, DHCR24, IFNGR1, ABCG2, KCNJ5, CAMK2G, TAB1, KLRF1, MMP7, ANXA1, SPTB, RAB3D, AMER1, CYP2J2, GLDN, LEF1, PTCH1, MYO1B, GLS2, ATP2A2,
MS4A1, TSHR, NME2, CFD, P4HB, CASP2, AZGP1, EDNRB, RTN4R, SLC5A2, ESR2, HOXA10, P2RX1, SLC3A2, GUK1, HJV, PLB1, NPEPPS, CRKL, CCR6, KCP, CTTN, BCL10, SWAP70, PTPRJ,
NPNT, SERPING1, MIF, MYO6, LAT2, ANXA6, FCGR3A, NID1, NDUFB11, SLC25A16, PTPN1, VAV2, FCN2, EIF3A, KEL, CEL, ADA, PTS, SELPLG, CD226, NHERF4, NUCB1, APAF1, SLITRK1, MARCHF8,
AGT, ABL1, MGAT3, THBD, ROCK1, SRF, SHPK, ABCB4, PGF, SLC28A2, TNFRSF18, GAB2, LPAR2, GNRHR, SIGLEC10, IRAK3, TGM2, HIF1A, PANX1, THEMIS, STC1, SLC4A4, PLCD1, CD53, TXK,
WNT1, CSF1, POMC, BCL6, RASA4, ACTN2, DRD4, IGHV4-39, PLEKHG2, GNA12, DCN, F11R, DOCK1, IHH, TBX21, SUCLG1, RAB25, RAE1, TPT1, ITGAX, SMPD2, COL18A1, SLC16A1, ICMT, IRS2,
FGF7, LATS1, GLIS2, TGOLN2, ADCY10, SLC9A8, ZFYVE16, PEA15, MTR, GNG5, CDH4, PTH1R, CD33, NPY, CYP27B1, AHNAK2, NR1H4, GLS, HADH, DSG3, PDCD1LG2, DOCK2, PDE3B, FGD1, LGALS7,
GAD2, FBXW7, RNASEH2A, BHLHE22, SLC4A10, LRP1B, CTSK, TRAF3, LGR4, RGS9, KAAG1, SLC39A10, PAK2, NTS, DLX5, ADRA2A, SGSM3, TUBA1A, MSTN, ABCA7, TRPC6, AKAP7, PAG1, PRKCQ, COL1A2,
ACKR1, PLCG2, DNAJC14, CA12, DRP2, PDPN, VEGFC, CDH9, TXN, KRT13, MUSK, RASGRP1, KLHL27, TOX4, G6PD, ROCK1P1, CXCL13, FGR, SLC17A3, CLPS, GNB4, ADCY8, ELP1, TIMP2, ALDH3A1,
MMP3, CD2AP, PHYH, IL18, TJP2, ZCCHC7, MADD, PROM2, SLC9A1, PLN, YES1, SORL1, SLC47A2, LGALS1, IVL, DEDD, P2RY2, JAKMIP3, RALA, CDKN1B, ADTRP, UPK1A, NEXN, CNST, SERPINA4,
SLC19A1, SOCS3, RPIA, CSN3, OR10A4, CD70, LCP1, FGFR2, CARD11, UPK1B, ROR2, AQP10, GGH, LPA, SLC9A2, BLNK, GNAT1, TSLP, PIK3CA, HOXD3, RHOQ, AMHR2, PREB, NOS1, MX1,
KRT36, ITGA11, ACE2, IGF2, CXCL2, TTN, OXTR, TRPV4, DCTN4, EPB41, PSMB10, CD3E, ADRA1D, TRIAP1, LGALS3BP, GNRH1, S1PR4, A2M, AQP11, NEDD4L, TYRO3, PKD1P6, ORAI1, NRP1, MYOT,
CGA, BLM, TICAM2, RYR2, SP8, PCDH12, FGF4, KIR3DL1, ASPH, FRS2, S100B, AKAP10, DVL2, ASL, SLAMF6, PLCB3, OPRM1, GRM1, CHRNA4, COL25A1, FCGR2A, NRCAM, DRD2, RAPSN, GRM5,
GPM6A, KCNC1, GRIA2, GRIK1, OPRD1, CDK20, VAMP2, GPHN, GRIN2A, ATP6AP1, ADAM12, GABBR1, COL13A1, SYN1, ACOT7, VAPA, IL18BP, CSF2RA, FCER1A, ACVR1C, ADCYAP1, OSM, FZD1, GAS6, NRXN1,
RBM10, AGAP2, NRXN3, CHRNE, CCL1, RAB3A, SYT1, UNC13B, SPTBN4, CHRM1, MMP10, EMD, GRM2, OPRK1, SCTR, LAMA3, GLRA1, CYTH2, IL13RA1, GRIK2, RTP4, TARP, FRMPD1, HYI, CACNA1A,
GJC3, SLC38A1, UGT8, TLN1, GRP, ITGA9, SHF, THBS2, LRRC7, GRIP1, LPIN3, LAD1, ADAM15, IL4R, COLQ, TMLHE, CDCP1, RASGRF1, WDR26, ALS2, RAPGEF3, LAMC2, DVL1, CHRM3, NALF2,
TSPAN8, ZFYVE9, GRK1, MIR27B, ALK, DLG4, SOD1, NISCH, COL4A3, GNB1, GNAO1, PREX2, CCR8, TPRKB, ULBP1, NTN1, ARHGEF9, PTGIR, TRIM47, CACNA1B, FCAR, PMP22, ARHGAP35, GNG3, DDR1,
OMG, KCTD12, LTB4R, LRRTM2, TRPV1, KCNU1, LGR6, NLGN2, IGHV3-9, FBN1, KCNAB2, DCP1B, CGB1, CCDC88C, RELN, CLDN11, ST14, NTN3, ITCH, PRB1, TBC1D24, GPX7, GRIN2B, DVL3, NLGN1,
GPR68, ANO2, PLEKHA6, ABCB11, ADAM8, NME3, AGPAT4, ITGA8, SPINT1, WDFY1, NMB, GNAI3, BSN, SLC9C1, NME4, IGHV1-2, GLYR1, STAP2, GNG10, BCAM, PLCH1, CATSPERB, CATSPERG, CLCN3, UPK3A,
PKP1, ANGPT2, IGF2R, IGFBP1, CIB1, CADM2, GRAP2, TBXA2R, TSPAN7, CD1E, SLC6A2, LIFR, S1PR5, HADHA, GIPC1, GPR162, FCRL5, CCL22, IFNLR1, CLMP, CLSTN1, PMEPA1, LIN7C, HGFAC, MST1,
INCA1, GHR, IL18RAP, THPO, CLSTN2, CHRNA1, ST6GALNAC5, IFNL3, TRAF2, GNA14, KCNH3, ADORA2A, REM1, FERMT3, MRAP, GRM4, CCR1, PSD, STON2, PICK1, B4GALNT1, TIMP1, NMBR, HERC1, CCL7,
RGS22, RARRES2, GNAT3, RAP1B, NIPA1, CADM4, NME1-NME2, FZD6, SPHK1, MIA, LGR5, RTN4, ZP3, SCN10A, TRPM5, ADHFE1, PAQR9, NRG4, NMRK2, TYK2, SLC40A1, IL12RB1, TTC1, CLCA2, GRIN2C,
FPR2, DOK7, IGH, PTPRA, CASK, SLCO1B1, TRH, HACD1, ADAM28, F2RL1, RSPO1, TRPM1, CLEC2B, CHAT, FCN3, PTBP1, CADM3, CLK2, ADAM23, CCN1, KIR3DL2, DST, TLR1, TRPM7, LY9,
MPL, IFNL2, HPX, S1PR3, SEMA7A, TRPM3, PRSS8, SLC1A1, SYT2, RHD, TRPA1, NPTN, CEBPZ, HIP1, DBN1, GNLY, PTK2B, RAP2A
